Disease: PRUNE1-related neurological syndrome
Species: Homo sapiens
Database: Orphanet rare diseases and associated genes
Description: A rare genetic syndromic intellectual disability characterized by infantile onset of global developmental delay and profound intellectual disability in association with a heterogeneous spectrum of manifestations, such as features of lower motor neuron disease, hypotonia, spasticity, contractures, seizures, respiratory insufficiency, and optic atrophy, among others. Dysmorphic craniofacial features include microcephaly, tall forehead, bitemporal narrowing, flat nasal bridge, low-set ears, and high-arched palate. Brain imaging may show cerebral and cerebellar atrophy, delayed myelination, and thin corpus callosum.
Identifier: ORPHA:544469
Parent terms: is a Other syndrome with a central nervous system malformation as a major feature; is a Multiple congenital anomalies/dysmorphic syndrome-intellectual disability; is a Genetic syndrome with a central nervous system malformation as a major feature; is a Genetic multiple congenital anomalies/dysmorphic syndrome-intellectual disability

Associated genes (1):
- PRUNE1 (prune exopolyphosphatase 1): disease-causing germline mutation(s), PMID:30556349
